Organism: Mus musculus
Source: MSigDB 2026.2.Mm, GO biological process

Members (33):
- Acod1 (aconitate decarboxylase 1)
- Aire (autoimmune regulator)
- Btla (B and T lymphocyte associated)
- C3ar1 (complement component 3a receptor 1)
- Cblb (Cbl proto-oncogene b)
- Ccr4 (C-C motif chemokine receptor 4)
- Ccr7 (C-C motif chemokine receptor 7)
- Cd3e (CD3 antigen, epsilon polypeptide)
- Cd86 (CD86 antigen)
- Cdr2 (cerebellar degeneration-related 2)
- Foxj1 (forkhead box J1)
- Foxp3 (forkhead box P3)
- Havcr2 (hepatitis A virus cellular receptor 2)
- Hmgb1 (high mobility group box 1)
- Icos (inducible T cell co-stimulator)
- Ido1 (indoleamine 2,3-dioxygenase 1)
- Il2ra (interleukin 2 receptor, alpha chain)
- Irak3 (interleukin-1 receptor-associated kinase 3)
- Itch (itchy, E3 ubiquitin protein ligase)
- Lyn (Lyn proto-oncogene, Src family tyrosine kinase)
- Marchf7 (membrane associated ring-CH-type finger 7)
- Nr5a2 (nuclear receptor subfamily 5, group A, member 2)
- Pdcd1 (programmed cell death 1)
- Phlpp1 (PH domain and leucine rich repeat protein phosphatase 1)
- Prdm16 (PR domain containing 16)
- Rorc (RAR-related orphan receptor gamma)
- Runx1 (runt related transcription factor 1)
- Tgfb1 (transforming growth factor, beta 1)
- Tgfbr2 (transforming growth factor, beta receptor II)
- Tnfaip3 (tumor necrosis factor, alpha-induced protein 3)
- Tnfrsf14 (tumor necrosis factor receptor superfamily, member 14 (herpesvirus entry mediator))
- Xkr8 (XK related 8)
- Zbtb46 (zinc finger and BTB domain containing 46)

Set: GOBP_TOLERANCE_INDUCTION
tolerance induction
Exact source: GO:0002507
